# long-chain fatty acid transport

Organism: Sus scrofa
Source: Gene Ontology annotations
Aspect: biological process
Evidence codes: IBA biological aspect of ancestor; IEA electronic annotation; ISS sequence or structural similarity

The directed movement of a long-chain fatty acid into, out of or within a cell, or between cells, by means of some agent such as a transporter or pore. A long-chain fatty acid has an aliphatic tail containing 13 to 22 carbons.

Genes annotated directly (1):
- FABP4 (fatty acid binding protein 4): involved in, ISS; IEA

Genes annotated directly: involved in, IBA (5):
- A0A287B9U4
- A0A8W4FH83
- CPT1B (carnitine palmitoyltransferase 1B)
- FABP3 (fatty acid binding protein 3)
- LOC145303668 (peripheral myelin protein 2-like)

Genes annotated directly: involved in, IEA (7):
- CPT2 (carnitine palmitoyltransferase 2)
- UCP2 (uncoupling protein 2)
- SLC27A4 (solute carrier family 27 member 4)
- APOE (apolipoprotein E)
- MFSD2A (MFSD2 lysolipid transporter A, lysophospholipid)
- SLC27A1 (solute carrier family 27 member 1)
- CPT1A (carnitine palmitoyltransferase 1A)

Further genes annotated to more specific terms (32):
PLA2G2A, PLA2G10, PLA2G1B, DRD3, OC90, PLA2G12B, PLA2G2F, A0A5G2R3N8, SLC27A6, PLA2G2C, NMUR2, RPS6KB1, ABCD1, PROCA1, LOC100511343, PNPLA8, PLA2G12A, SLC2A1, DRD4, ACE, ABCD3, ABCD2, PLA2G5, P04416, PLA2G2E,
ACSL1, PLA2G3, BDKRB2, PLA2G2D, SLC25A20, ABCD4, SLC27A5

Identifier: GO:0015909
Parent terms: is a fatty acid transport
Child terms with annotated genes: carnitine shuttle (3); long-chain fatty acid import into peroxisome (4); long-chain fatty acid import into cell (8); arachidonate transport (21)
